# MP_LYMPH_NODE_INFLAMMATION

Organism: Mus musculus
Source: MSigDB 2026.2.Mm, Mammalian Phenotype Ontology

local accumulation of fluid, plasma proteins, and leukocytes in the lymph nodes

Members (11):
Ctsl, Foxp3, Gba1, Hr, Polb, Prf1, Ripk1, Sharpin, Tgfb1, Tlr7, Tnfaip8l2

Exact source: MP:0003865
